Organism: Rattus norvegicus
Source: Gene Ontology annotations
Aspect: biological process
Evidence codes: IEP expression pattern; ISO sequence orthology

Genes annotated directly (9):
- Abcg2 (ATP binding cassette subfamily G member 2): acts upstream of or within, ISO
- Akr1c3 (aldo-keto reductase family 1, member C3): involved in, IEP PMID:2401226
- Bcl2l1 (Bcl2-like 1): involved in, IEP PMID:12904174
- Cdc5l (cell division cycle 5-like): involved in, IEP PMID:9296381
- Fos (Fos proto-oncogene, AP-1 transcription factor subunit): involved in, IEP PMID:8584023
- Il6 (interleukin 6): involved in, IEP PMID:10499497
- Jun (Jun proto-oncogene, AP-1 transcription factor subunit): involved in, IEP PMID:8584023
- Myc (MYC proto-oncogene, bHLH transcription factor): involved in, IEP PMID:9296381
- Src (SRC proto-oncogene, non-receptor tyrosine kinase): involved in, IEP PMID:8584023

GO term: cellular response to prolactin
Any process that results in a change in state or activity of a cell (in terms of movement, secretion, enzyme production, gene expression, etc.) as a result of a prolactin stimulus.
Identifier: GO:1990646
Parent terms: is a cellular response to peptide hormone stimulus; is a response to prolactin
